GO0030331 estrogen receptor binding
Homo sapiens, miEAA, miRWalk GO mature

microRNAs (65):
hsa-let-7b-5p, hsa-let-7d-5p, hsa-miR-1-3p, hsa-miR-106b-5p, hsa-miR-10a-5p, hsa-miR-1226-3p, hsa-miR-124-3p, hsa-miR-125b-5p, hsa-miR-130b-3p, hsa-miR-145-5p, hsa-miR-149-5p, hsa-miR-155-5p, hsa-miR-15b-5p, hsa-miR-16-5p, hsa-miR-17-3p, hsa-miR-17-5p, hsa-miR-186-5p, hsa-miR-18a-3p, hsa-miR-18a-5p, hsa-miR-192-5p, hsa-miR-193b-3p, hsa-miR-196b-5p, hsa-miR-197-3p, hsa-miR-19b-3p, hsa-miR-200a-3p,
hsa-miR-205-5p, hsa-miR-20a-5p, hsa-miR-21-5p, hsa-miR-214-3p, hsa-miR-215-5p, hsa-miR-221-3p, hsa-miR-224-5p, hsa-miR-23a-3p, hsa-miR-23b-3p, hsa-miR-24-3p, hsa-miR-25-3p, hsa-miR-27b-3p, hsa-miR-29b-3p, hsa-miR-29c-3p, hsa-miR-30a-5p, hsa-miR-30b-5p, hsa-miR-30c-5p, hsa-miR-320a-3p, hsa-miR-331-3p, hsa-miR-335-5p, hsa-miR-33a-5p, hsa-miR-340-5p, hsa-miR-342-3p, hsa-miR-34a-5p, hsa-miR-361-5p,
hsa-miR-378c, hsa-miR-423-5p, hsa-miR-484, hsa-miR-491-5p, hsa-miR-532-3p, hsa-miR-590-3p, hsa-miR-615-3p, hsa-miR-744-5p, hsa-miR-760, hsa-miR-877-3p, hsa-miR-92a-3p, hsa-miR-92b-3p, hsa-miR-93-5p, hsa-miR-96-5p, hsa-miR-98-5p
